GO term: bradykinin receptor binding
Species: Gallus gallus
Database: Gene Ontology annotations
Description: Binding to a bradykinin receptor.
Identifier: GO:0031711
Parent terms: is a G protein-coupled receptor binding
Aspect: molecular function
Evidence codes: IEA electronic annotation

Genes annotated directly (1):
- AGTR1 (angiotensin II receptor type 1): enables, IEA
